Phenotype: abnormal sarcolemma morphology
Species: Mus musculus
Database: Mouse Genome Informatics, Mammalian Phenotype annotations of single-gene genotypes
Description: any structural anomaly in the plasma membrane of a muscle fiber that is capable of conducting electrical impulses
Identifier: MP:0004121
Synonyms: abnormal myolemma morphology
Parent terms: is a abnormal muscle fiber morphology

Genes whose perturbation gives this phenotype (14):
- Ank1 (ankyrin 1, erythroid): Ank1<tm1Vso>/Ank1<tm1Vso> PMID:25354526
- Capn3 (calpain 3): Capn3<tm1Jsb>/Capn3<tm1Jsb> PMID:11134085
- Cav3 (caveolin 3): Cav3<tm1Mls>/Cav3<tm1Mls> PMID:11259414
- Chkb (choline kinase beta): Chkb<rmd>/Chkb<rmd> PMID:16371353
- Col12a1 (collagen, type XII, alpha 1): Col12a1<tm1Debi>/Col12a1<tm1Debi> PMID:24334604
- Col13a1 (collagen, type XIII, alpha 1): Col13a1<tm1Pih>/Col13a1<tm1Pih> PMID:11583983
- Dmd (dystrophin, muscular dystrophy): Dmd<tm1.1Know>/Dmd<tm1.1Know> PMID:24200690; Dmd<em#Tve>/Y PMID:31028078
- Dysf (dysferlin): Dysf<tm1Kcam>/Dysf<tm1Kcam> PMID:12736685
- Lama2 (laminin, alpha 2): Lama2<dy>/Lama2<dy> PMID:16589799
- Obscn (obscurin, cytoskeletal calmodulin and titin-interacting RhoGEF): Obscn<tm1Chen>/Obscn<tm1Chen> PMID:31098411
- Ptcd2 (pentatricopeptide repeat domain 2): Ptcd2<Gt(RRF537)Byg>/Ptcd2<Gt(RRF537)Byg> PMID:18729827
- Sgca (sarcoglycan, alpha (dystrophin-associated glycoprotein)): Sgca<tm1Kcam>/Sgca<tm1Kcam> PMID:9744877; Sgca<tm2Kcam>/Sgca<tm2Kcam> PMID:18252746
- Sgcb (sarcoglycan, beta (dystrophin-associated glycoprotein)): Sgcb<tm1Kcam>/Sgcb<tm1Kcam> PMID:10678176
- Synm (synemin, intermediate filament protein): Synm<tm1.1(KOMP)Vlcg>/Synm<tm1.1(KOMP)Vlcg> PMID:25567810; Synm<tm1.1Ics>/Synm<tm1.1Ics> PMID:25179606
